Curated Gene Ontology annotations of one organism
Evidence codes: ISS sequence or structural similarity

apoptotic DNA fragmentation (biological process, GO:0006309)
- FOXL2 (Forkhead box protein L2): involved in, ISS

extraocular skeletal muscle development (biological process, GO:0002074)
- FOXL2: involved in, ISS

ovarian follicle development (biological process, GO:0001541)
- FOXL2: involved in, ISS

positive regulation of DNA-templated transcription (biological process, GO:0045893)
- FOXL2: involved in, ISS

positive regulation of apoptotic process (biological process, GO:0043065)
- FOXL2: involved in, ISS

extracellular region (cellular component, GO:0005576)
- APOC2 (Apolipoprotein C-II): located in, ISS
- APOC1 (Apolipoprotein C-I): located in, ISS

nucleus (cellular component, GO:0005634)
- FOXL2: located in, ISS

DNA binding (molecular function, GO:0003677)
- FOXL2: enables, ISS

DNA-binding transcription factor activity (molecular function, GO:0003700)
- FOXL2: enables, ISS

cysteine-type endopeptidase regulator activity involved in apoptotic process (molecular function, GO:0043028)
- FOXL2: enables, ISS

Organism: Bramus lutescens
